Keipert syndrome
Homo sapiens, Alliance of Genome Resources disease annotations

A syndrome characterized by craniofacial and digital abnormalities, mild to severe congenital sensorineural hearing loss, and variable learning difficulties that has material basis in hemizygous mutation in the GPC4 gene on chromosome Xq26.2.

Identifier: DOID:0111842
Synonyms: GPC4-RELATED CONDITION; KPTS; nasodigitoacoustic syndrome
Parent terms: is a X-linked recessive disease; is a syndrome; is a Lower Extremity Deformities, Congenital; is a Deafness
Evidence codes: IAGP association of genotype and phenotype

Associated genes (1):
- GPC4 (glypican 4): implicated, IAGP
